# PMC8713783-pnas.2113178118.sd02.xlsx-DN genes-OPC

Organism: Homo sapiens
Source: Enrichr library Rummagene signatures
Set type: gene sets mined from supplementary tables of open-access papers
Resource: https://rummagene.com/

Labelled down (27):
- ABAT (4-aminobutyrate aminotransferase)
- AGO4 (argonaute RISC component 4)
- ARHGEF9 (Cdc42 guanine nucleotide exchange factor 9)
- CHD1 (chromodomain helicase DNA binding protein 1)
- CSDE1 (cold shock domain containing E1)
- EP300 (EP300 lysine acetyltransferase)
- GABRA3 (gamma-aminobutyric acid type A receptor subunit alpha3)
- GALNT10 (polypeptide N-acetylgalactosaminyltransferase 10)
- GALNT2 (polypeptide N-acetylgalactosaminyltransferase 2)
- GIGYF2 (GRB10 interacting GYF protein 2)
- GRIK3 (glutamate ionotropic receptor kainate type subunit 3)
- HDAC4 (histone deacetylase 4)
- HERC2 (HECT and RLD domain containing E3 ubiquitin protein ligase 2)
- HOMER1 (homer scaffold protein 1)
- ICA1 (islet cell autoantigen 1)
- KIF5C (kinesin family member 5C)
- LRFN2 (leucine rich repeat and fibronectin type III domain containing 2)
- MTOR (mechanistic target of rapamycin kinase)
- PAK2 (p21 (RAC1) activated kinase 2)
- PRUNE2 (prune homolog 2 with BCH domain)
- PXDN (peroxidasin)
- REEP3 (receptor accessory protein 3)
- RIT2 (Ras like without CAAX 2)
- SNX14 (sorting nexin 14)
- UBE2H (ubiquitin conjugating enzyme E2 H)
- UBR1 (ubiquitin protein ligase E3 component n-recognin 1)
- USP15 (ubiquitin specific peptidase 15)

Study: PMC8713783
